Organism: Danio rerio
Source: Alliance of Genome Resources disease annotations
Evidence codes: IEA electronic annotation

Associated genes (51):
- anxa5a (annexin A5a): marker via orthology, IEA based on ANXA5 (Hsa)
- anxa5b (annexin A5b): marker via orthology, IEA based on ANXA5 (Hsa)
- apcs (amyloid P component, serum): implicated via orthology, IEA based on CRP (Hsa)
- apoea (apolipoprotein Ea): implicated via orthology, IEA based on APOE (Hsa)
- apoeb (apolipoprotein Eb): implicated via orthology, IEA based on APOE (Hsa)
- c3a.1 (complement C3a, tandem duplicate 1): implicated via orthology, IEA based on C3 (Hsa)
- c3a.2 (complement C3a, tandem duplicate 2): implicated via orthology, IEA based on C3 (Hsa)
- c3a.3 (complement C3a, tandem duplicate 3): implicated via orthology, IEA based on C3 (Hsa)
- c3a.4 (complement C3a, tandem duplicate 4): implicated via orthology, IEA based on C3 (Hsa)
- c3a.6 (complement C3a, tandem duplicate 6): implicated via orthology, IEA based on C3 (Hsa)
- c3b.1 (complement C3b, tandem duplicate 1): implicated via orthology, IEA based on C3 (Hsa)
- c3b.2 (complement C3b, tandem duplicate 2): implicated via orthology, IEA based on C3 (Hsa)
- ccl38.1 (chemokine (C-C motif) ligand 38, duplicate 1): marker via orthology, IEA based on CCL2 (Hsa)
- ccl38.6 (chemokine (C-C motif) ligand 38, duplicate 6): marker via orthology, IEA based on CCL2 (Hsa)
- ccr11.1 (chemokine (C-C motif) receptor 11.1): marker via orthology, IEA based on CCR2 (Hsa)
- ccr2 (C-C motif chemokine receptor 2): marker via orthology, IEA based on CCR2 (Hsa)
- cfi (complement factor I): implicated via orthology, IEA based on CFI (Hsa)
- crp3 (C-reactive protein 3): implicated via orthology, IEA based on CRP (Hsa)
- crp4 (C-reactive protein 4): implicated via orthology, IEA based on CRP (Hsa)
- crp5 (c-reactive protein, pentraxin-related 5): implicated via orthology, IEA based on CRP (Hsa)
- crp6 (C-reactive protein 6): implicated via orthology, IEA based on CRP (Hsa)
- crp7 (C-reactive protein 7): implicated via orthology, IEA based on CRP (Hsa)
- elna (elastin a): implicated via orthology, IEA based on ELN (Hsa)
- elnb (elastin b): implicated via orthology, IEA based on ELN (Hsa)
- flt1 (fms related receptor tyrosine kinase 1): marker via orthology, IEA based on FLT1 (Hsa) | implicated via orthology, IEA based on FLT1 (Hsa)
- gstm.1 (glutathione S-transferase mu, tandem duplicate 1): implicated via orthology, IEA based on GSTM1 (Hsa)
- gstm.2 (glutathione S-transferase mu tandem duplicate 2): implicated via orthology, IEA based on GSTM1 (Hsa)
- gstp1.1 (glutathione S-transferase pi 1.1): implicated via orthology, IEA based on GSTP1 (Hsa)
- gstp1.2 (glutathione S-transferase pi 1.2): implicated via orthology, IEA based on GSTP1 (Hsa)
- gstt1a (glutathione S-transferase theta 1a): implicated via orthology, IEA based on GSTT1 (Hsa)
- gstt1b (glutathione S-transferase theta 1b): implicated via orthology, IEA based on GSTT1 (Hsa)
- htra1a (HtrA serine peptidase 1a): implicated via orthology, IEA based on HTRA1 (Hsa)
- htra1b (HtrA serine peptidase 1b): implicated via orthology, IEA based on HTRA1 (Hsa)
- igf1 (insulin like growth factor 1): marker via orthology, IEA based on IGF1 (Hsa)
- igf1ra (insulin like growth factor 1a receptor): marker via orthology, IEA based on IGF1R (Hsa)
- igf1rb (insulin like growth factor 1b receptor): marker via orthology, IEA based on IGF1R (Hsa)
- igfbp2a (insulin like growth factor binding protein 2a): marker via orthology, IEA based on IGFBP2 (Hsa)
- igfbp2b (insulin like growth factor binding protein 2b): marker via orthology, IEA based on IGFBP2 (Hsa)
- il6 (interleukin 6 (interferon, beta 2)): marker via orthology, IEA based on IL6 (Hsa)
- kdr (kinase insert domain receptor (a type III receptor tyrosine kinase)): implicated via orthology, IEA based on KDR (Hsa)
- loxl1 (lysyl oxidase like 1): implicated via orthology, IEA based on LOXL1 (Hsa)
- mthfr (methylenetetrahydrofolate reductase (NAD(P)H)): implicated via orthology, IEA based on MTHFR (Hsa)
- pdgfba (platelet derived growth factor subunit Ba): marker via orthology, IEA based on PDGFB (Hsa)
- pdgfbb (platelet derived growth factor subunit Bb): marker via orthology, IEA based on PDGFB (Hsa)
- pdgfrb (platelet-derived growth factor receptor, beta polypeptide): marker via orthology, IEA based on PDGFRB (Hsa)
- pon1 (paraoxonase 1): marker via orthology, IEA based on PON1 (Hsa) | implicated via orthology, IEA based on PON1 (Hsa)
- sod2 (superoxide dismutase 2, mitochondrial): implicated via orthology, IEA based on SOD2 (Hsa)
- tlr2 (toll-like receptor 2): marker via orthology, IEA based on TLR2 (Hsa)
- tlr3 (toll-like receptor 3): marker via orthology, IEA based on TLR3 (Hsa)
- vegfaa (vascular endothelial growth factor Aa): implicated via orthology, IEA based on VEGFA (Hsa)
- vegfab (vascular endothelial growth factor Ab): implicated via orthology, IEA based on VEGFA (Hsa)

Disease: Kuhnt-Junius degeneration
A form of RETINAL DEGENERATION in which abnormal CHOROIDAL NEOVASCULARIZATION occurs under the RETINA and MACULA LUTEA, causing bleeding and leaking of fluid. This leads to bulging and or lifting of the macula and the distortion or destruction of central vision.
Identifier: DOID:10873
Synonyms: exudative age-related macular degeneration; Exudative Macular Degeneration; exudative senile macular degeneration of retina; Neovascular Age-Related Macular Degeneration; Wet Macular Degeneration; Wet Macular Degenerations
Parent terms: is a degeneration of macula and posterior pole; is a macular degeneration
